mitotic spindle microtubule
Bos taurus, Gene Ontology annotations

Any microtubule that is part of a mitotic spindle; anchored at one spindle pole.

Identifier: GO:1990498
Parent terms: is a spindle microtubule; part of mitotic spindle
Aspect: cellular component
Evidence codes: IBA biological aspect of ancestor; IEA electronic annotation; ISS sequence or structural similarity

Genes annotated directly (3):
- HAUS6 (HAUS augmin like complex subunit 6): is active in, IBA | located in, IEA
- HAUS1 (HAUS augmin like complex subunit 1): located in, ISS
- TUBG1 (tubulin gamma 1): located in, IEA; ISS

Genes annotated directly: located in, IEA (6):
- HAUS7 (HAUS augmin like complex subunit 7)
- MAP1S (microtubule associated protein 1S)
- EML3 (EMAP like 3)
- HAUS3 (HAUS augmin like complex subunit 3)
- CEP295 (centrosomal protein 295)
- HAUS4 (HAUS augmin like complex subunit 4)
